DEDD (Homo sapiens): relations recorded in MSigDB transcription factor motif sets

DEDD has its expression controlled by BPTF; FOXO1; FOXO4; PAX4; PRRX2; SRY; VSX1.